# PMC7387553-41467 2020 17477 MOESM4 ESM.xlsx-B LPS-stimulated Myeloid cells-Cis-eQTLs In LPS-stimulated Myeloid Cells IRF6

Organism: Homo sapiens
Source: Enrichr library Rummagene transcription factors
Set type: gene sets mined from supplementary tables of open-access papers
Resource: https://rummagene.com/

Genes (360):
ATP8B4, TOM1, DYSF, CCDC32, UCP2, H2BC5, SLF1, TTC39B, TMEM107, ADK, FN3KRP, CRISPLD2, MED4, TREML4, NSA2, LY86, ANKLE2, KCTD10, LACTB, TREM1, SHPK, CD9, NUCB1, RPS26, SLC11A1,
ISCU, SIRAL2, IKZF1, CCL24, FPR1, DIP2B, DHX32, ACCS, SH3PXD2A, LILRB1, AP4E1, LAMP1, FXYD5, SARS2, PROCR, DNAAF1, N4BP2L2, LILRB5, PPIL3, LILRB2, EXOSC6, MB21D2, CDA, FAM89A, ANAPC13,
NFE2L3, H1-0, LILRA6, MRI1, CC2D1B, CARD9, LGALS2, GRINA, CEP192, HSD17B12, ZBTB46, HAPSTR1, SVBP, SF3A1, SRXN1, CD151, DNAJC8, HLA-DRB1, COG5, CYB5R2, IQCB1, CPOX, VASP, MCTP1, CLEC4D,
RPL22L1, DNAJC15, MS4A14, XYLT1, UNC50, NTPCR, TMEM123, LPCAT2, CIB1, RAD21, BLTP3A, SETDB2, SLC37A2, VASH1, TYW2, GAL, ELOC, EIF5A, HOXB2, CD300C, CXCL16, EIF5AL1, SMC6, FEZ2, CUL5,
ANXA5, NFXL1, JUP, TMEM170B, NECTIN2, CYTL1, MRPS6, GTF2E1, DHRS7, AKR7L, RHOU, NDUFS5, SPI1, SLFN11, TUFM, ANKDD1A, LEMD3, MYO15B, SPP1, DNTTIP1, MKNK1, TMEM33, APIP, SNRNP27, CMAS,
TSPAN33, MANBA, GLIPR1, MGST3, TFCP2, PEX6, DYNLT2B, PTER, PPFIBP2, SLC25A19, IPO8, ACADVL, CFD, NQO2, TFG, MPZL1, SPPL2A, CFLAR, LILRA2, AP3B1, UBE2J1, WARS2, SYS1, TMEM14B, RNPEP,
NMT2, CAMSAP2, SYNM, MED16, PROK2, LILRA3, RRP12, VAMP8, TNNT1, ACSL5, CALHM6, DDT, SPINK1, OSCAR, GLMP, SHKBP1, SEC13, HDDC2, HLA-DRB5, ADSS2, AP3M1, TMBIM4, GSTT1, PJA2, MICA,
HLA-DRB4, GAA, TIMM22, MRPL51, TAMM41, MYH9, BLVRB, LRRC25, CTSH, CHPT1, MRPL43, AGPAT2, ADORA2B, NFKB1, RDX, KLHL9, TMEM9, TACSTD2, ZNF561, AKR1B1, SIGLEC14, TRAPPC6B, SMARCE1, PIK3C2A, CDK5RAP2,
ARHGEF1, GDI2, TYW1, ZHX2, NOP10, KCNK13, TGM3, SLC39A8, MACROH2A1, C3AR1, STAT6, TIMM10, CLDN23, IRF2BPL, CHSY1, WDR6, TMEM14EP, UROS, TMEM176B, PGAP6, ABCC3, DGKQ, TYW1B, GNG11, LAIR2,
MTHFR, MAP1S, HLA-DQA2, GNAI3, NOP16, CD86, KDELR2, WAC, IGFLR1, RAD51C, YIPF5, CRIPT, DOCK7, RNASET2, INSIG1, MICB, GLUL, PIGN, TMEM14C, UHMK1, DUSP14, AP2S1, CHST13, TRIP10, NUDT2,
NUP43, TSPAN14, RABEP1, FOXRED1, HK2, SHTN1, GOLGB1, GP1BA, HLA-DRB3, HLA-DQA1, SCGB3A1, CD48, LAIR1, SIGLEC5, LYZ, CLEC1A, HBZ, CMKLR1, SLC43A2, CPEB4, FUCA1, EIF6, FMNL2, LIPA, RYBP,
IMMT, IRF5, HNRNPH1, RABEPK, AMFR, LCLAT1, TPCN2, NDUFA12, RPA1, SLFN13, GSDME, DTX2, SPNS1, ZFAND2A, PDPN, GJB2, TRPC4AP, LILRA1, CNOT3, LILRA4, TMEM176A, TRAPPC4, PTGR1, TOMM5, LEPROT,
TPK1, PRKCB, WDR18, ACER3, KTN1, NUDT7, CNN2, ZNF562, VRK3, SLC67A1, DDX55, MAD2L1BP, EMP3, OXR1, THBS1, SLC36A1, GFM1, DDTL, TOMM7, CFAP95, TMEM109, CYTIP, MIX23, KIF14, MTERF2,
ATP13A1, CHURC1, POLR3K, OAS1, OPTN, COMMD5, TMEM14DP, ZNF266, NAPRT, CD55, CRYZ, NDUFAF1, AKR7A3, CTSC, CPNE1, ZSWIM7, SPATA20, DCTN5, VMO1, PPARG, SLC25A13, WDR41, AKR7A2, EEF1AKMT3, PPP1CB,
EIF2B2, MOB3C, ABHD2, HMGN1, TMEM50B, VNN1, MTRR, VAMP4, RPS26P11, DARS1

Study: PMC7387553
